Organism: Homo sapiens
Source: Rat Genome Database disease ontology annotations
Evidence codes: EXP inferred from experiment; IAGP association of genotype and phenotype; ISS sequence or structural similarity

Genes annotated directly (2):
- VIPAS39 (VPS33B interacting protein, apical-basolateral polarity regulator, spe-39 homolog): EXP from CTD PMID:20190753; IAGP from ClinVar PMID:20190753; IAGP from ClinVar PMID:25741868; 1 more
- VPS33B (VPS33B late endosome and lysosome associated): EXP from CTD; ISS from MouseDO

Further genes annotated to more specific terms (1):
- FBN1 (fibrillin 1)

Disease: ARC syndrome
A syndrome that is characterized by congenital joint contractures, renal tubular dysfunction, cholestasis, severe failure to thrive, ichthyosis and a defect in platelet alpha-granule biogenesis and that has material basis in homozygous or compound heterozygous mutation in the VPS33B gene or homozygous or compound heterozygous mutation in the VIPAR gene on chromosome 14q24.3.
Identifier: DOID:0050763
Synonyms: ARCS; arthrogryposis multiplex congenita, renal dysfunction, and cholestasis; arthrogryposis, renal dysfunction, and cholestasis; Arthrogryposis, renal dysfunction and cholestasis (ARC) syndrome; ARTHROGRYPOSIS, RENAL DYSFUNCTION, AND CHOLESTASIS SYNDROME; arthrogryposis-renal dysfunction-cholestasis
Parent terms: is a autosomal recessive disease; is a arthrogryposis multiplex congenita; is a kidney failure; is a cholestasis; is a syndrome
Child terms with annotated genes: arthrogryposis, renal dysfunction, and cholestasis 1 (2); arthrogryposis, renal dysfunction, and cholestasis 2 (1)
